Gene list: EGFR-dependent Endothelin signaling events Homo sapiens d4563605-6191-11e5-8ac5-06603eb7f303
Species: Homo sapiens
Database: Enrichr library NCI-Nature 2016
Set type: genes taking part in a curated pathway
Resource: https://www.ndexbio.org/index.html#/networkset/7bc65b82-2a2f-11ed-ac45-0ac135e8bacf

Genes (9):
EGF, GRB2, EDN1, SHC1, HRAS, MTOR, EGFR, SOS1, EDNRA
